ovulation cycle
Bos taurus, Gene Ontology annotations

The type of sexual cycle seen in females, often with physiologic changes in the endometrium that recur at regular intervals during the reproductive years.

Identifier: GO:0042698
Parent terms: is a rhythmic process; is a multicellular organismal reproductive process
Child terms with annotated genes: ovulation cycle process (12); estrous cycle (2)
Aspect: biological process
Evidence codes: IEA electronic annotation

Genes annotated directly (1):
- BMPR1B (bone morphogenetic protein receptor type 1B): involved in, IEA

Further genes annotated to more specific terms (13):
EGR1, FSHB, FSHR, INHBA, LHCGR, LOC100126230, NPPC, NRIP1, PTGS2, PTN, PTPRN, STAT5A, STAT5B
